# MHH-NB-11

Organism: Homo sapiens
Source: Harmonizome dataset GDSC Cell Line Gene Expression Profiles
Set type: cell line
Association: gene-cell line associations by differential expression of gene across cell lines
Measurement: gene expression by microarray

High expression (218):
HAND2, SLC18A1, HTR1E, GAP43, NPY2R, STMN2, AGTPBP1, SNAP91, ELAVL4, HPCAL4, SLC18A3, TUT4, MEX3D, PLPPR4, PRSS12, TMOD1, CAMTA1, SYNPO2, SHC3, DGKB, EXO1, SLC6A2, ATF2, RGS5, ADAM22,
PIWIL2, NUP133, KCNQ2, NBEA, STMN4, VIP, EYA1, KCNK10, KIAA0408, COLQ, CERK, RPS6KA6, SV2C, PHOX2A, UNC5C, DPYSL4, LRRN3, GNG4, MEG3, ADGRB3, URB2, MCM10, HSF2, CLASP2, MGA,
PHTF1, CDC7, MAB21L1, ADAMTS20, PIN1P1, CNTFR, CKS1B, SFPQ, DHX9, KIF11, SEC61A2, TMEFF1, RGS4, CLASP1, TRIM24, CCNI, MEIS2, DLGAP2, EYA4, ICA1, NSG2, MGC12488, GATA2, HAND2-AS1, CRYGD,
MYT1L, GRIA2, AGAP1, ZNF248, APC2, H1-3, NAALAD2, MAD2L1, CDC5L, HS3ST2, SEZ6L, DTL, CUX2, PIK3R1, NMNAT2, SUPT20H, PAK5, DCAF7, KCNJ8, DDAH1, USP33, ALK, GNG3, AKAP11, SLC4A8,
MAB21L2, MYCN, GUCY1A1, CASD1, RPH3A, DGKI, SYT11, KIDINS220, RAC3, PPP3R1, WDR47, HMBOX1, RSBN1, ZCCHC14, PTPN4, SPRED2, RFPL1S, RFC3, FEV, LRRTM2, ST6GALNAC5, GAL, RTN1, NASP, HDAC2,
DBF4, ZNF536, CPAP, FSD1, MAPK8, XRCC5, DNA2, LRRC40, C7, FAM20B, TWIST1, EPB41L3, COLEC11, ZNF250, CAMSAP1, DEPDC1, SLC2A3P1, ACTR3B, CENPU, GDAP1L1, MTF2, TAF1A, NDRG4, ACVR2B, LRRC8B,
IL7, USP24, MTMR4, RIMS3, MAP2, FGF14, SETMAR, SPHAR, HAND1, SCMH1, SAP130, KLHL23, CASP3, KIF15, ZNF124, NCOA2, ANKRD46, NUCLEOLIN, ASTN2, PPEF1, RUNDC3B, RRP15, HELLS, ACTL6B, SLIT3,
GPR22, MTMR9, RBMS3, FKBP1B, NT5DC2, NEK1, SMAD9, NOLC1, GFRA2, CEP68, SUV39H2, DLK1, SACS, TUBGCP3, DHX40, ZMIZ1, RIT2, KLHDC3, GPR85, CAMKV, NEFL, CA10, CRMP1, NAA16, MYCNOS,
CTNNA2, DCX, STAC, EXTL2, CACNG4, CELF3, TLX2, PNMA2, CCP110, FXYD6, LEPROTL1, FUBP1, KIF1B, ASPM, ITGB3BP, RAB4A, SNAP25, ZKSCAN7

Low expression (413):
TMEM144, GPN2, NIPAL3, FUCA1, CHMP2B, NF1, MICB, IFI44, OSR2, SAT1, YAP1, ATP10B, CLIC2, APOD, FOLR2, AMACR, TLL2, GNPTAB, REG3A, CD86, WDR55, SAR1B, LINC00869, NR4A2, PSMD9,
CRIM1, RNASEL, ELAVL1, CRISPLD2, COQ10B, GSDMD, ATP6V0A4, FGR, PTPRJ, STXBP2, HCRTR1, HLA-E, GMDS, ADH7, TAS2R7, PGAP3, SYNGR4, PSMB8, IL15RA, DUSP22, CASQ1, RCN1, FGFBP1, NPC2, ITGAM,
HHLA1, VPS50, NPPA, ADGRE5, SEC14L2, B4GALT7, KLF2, FOXN1, NPY1R, COPB2, FICD, AASS, ITSN2, LRP1B, PSORS1C2, PRLH, CTSE, ENPEP, POLD4, TAP1, ACP3, SP100, BACE2, ABCF3, GRB7,
CHRD, GUCY2F, HMOX1, CD55, CXCR3, POU4F3, PLAAT4, LYZL6, NXF3, FAM111A, ECM2, COL8A2, BCL6, SKAP1, EPN1, GPD1, EVI2B, SLC66A3, PTCRA, HEXIM1, CSF2RB, MBD2, USP18, YBX3, SERPINC1,
TTC1, SASH1, LDLRAP1, FZD1, XAF1, TMED9, COPB1, GCNT1, ADGRF1, PLCG2, IFIH1, DRAM1, LALBA, TRIM21, ZFP36, DTX2, KANK1, DKK2, AKAP7, TRIM38, CASP4, HEBP2, SLC6A4, IL10RA, RASSF9,
CCN2, MR1, NOTCH2NLA, FOXG1, LAIR2, CLEC5A, H2BC13, GML, ADAP2, ADAM18, CD34, STX7, TNFRSF10C, CD3D, NMBR, ZNF185, FBLN5, DAB2, RPS6KA4, PLPP2, CDC42EP1, SDC4, RREB1, DUSP13B, CHI3L2,
ITIH1, STX3, CAPG, TNFAIP2, RER1, FGF7, SOAT2, PRKAG1, S100A2, IL4R, CCL20, CRISP1, COPZ2, ALX3, IFNA4, YIPF2, CCDC102B, MYO6, CXCL3, RELB, HCFC2, CRYGA, CCL21, PAWR, MDFIC,
IL10RB, TAP2, TBXA2R, MAN2A1, FOXE1, MYBPC1, TRPC3, PRR13, BLVRB, TTC22, LST1, MST1L, IQSEC2, CLDN17, FOXD3, SCN2B, SH2D2A, MYH11, SPRY4, ACP5, PSG2, RIN3, MX1, KCNB2, COBLL1,
SP110, TJP3, GAD1, LY86, CPA1, CAV2, NDOR1, GALR3, EMP3, CNN2, FUT1, TGFBR1, CMKLR1, TRIM25, VDR, CLCN1, CPS1, GEMIN7, PLA2G5, CLDN9, CD74, NUDT18, BCL3, MAPK4, EMP2,
STAB1, GDF2, WHRN, FAM3A, PIGV, SERINC3, CDK14, ADAMTS8, MIA2, TNFAIP3, PLSCR4, PPM1H, DEFB126, BMP7, IFITM3, RAG1, S100A13, PNLIPRP2, KIR2DS3, KRT10, RIGI, TRIM48, HCG9, AGPAT2, NEU1,
SH2D4A, TRAPPC3, FGA, CALCOCO2, STK3, P3H2, ATP8B3, PARP4, EPB41L2, G6PC2, CD93, RS1, GABRQ, NOD2, GCNT3, COL4A5, GRIP1, FCN3, NR1H2, RAPGEF3, PKLR, ANGPTL4, S100A10, TLX1, SLAMF1,
BARX2, S100A8, CCR1, SNAP23, IL13RA1, FBN2, GRIN2A, MS4A12, CA5A, SCN1B, KIR2DL1, TM6SF2, PDZD7, MTA2, LRRC1, SIL1, IL18, PINK1, MT3, GADD45B, ITPR3, ENTPD3, ABHD4, CRYBA4, TENT5C,
BECN1, ZP2, PLA2G2D, CRHBP, ERAP2, SELPLG, IFITM2, KIRREL1, ZNF154, B3GALT5, HLA-DOB, SLC2A4, TP53AIP1, PLA2G12A, MPPE1, FGF3, ANXA10, PNPO, PSCA, TMEM63A, ALDOB, STAT3, CIDEA, HMGCL, MED9,
HRH1, KCND2, BHLHE40, RAB27A, CRYBG2, MRPS18B, CDH9, HARS2, IL36R, TSPYL2, MPZL2, MTNR1B, CD8A, PITX2, SLC39A2, FMO3, NECAP2, CSPG4, PLSCR1, VCPIP1, TMBIM6, PHACTR2, RFPL2, RXYLT1, CXCR5,
MYH9, ATP4B, SLC1A3, CTSS, TMBIM4, HSD17B3, MAP3K19, ATP6V0E1, OR52A1, GRN, MGAT1, PRG1, KCNE2, CDHR1, CNGB3, PRODH2, ESRP2, PLAU, SOCS3, EVI2A, HLA-C, NR5A1, FABP1, UST, THBD,
MRPS10, BPI, CALML5, LGALS14, ACKR5, RNH1, STX4, TLR3, DEPTOR, CINP, MTRR, SIX1, DDIT3, GYS1, RNF125, PIK3CB, NIPAL2, MYC, SLC10A3, ECEL1, PIEZO1, CCN4, KIAA0509, NMT1, TNNI1,
KHNYN, HFE, UGT8, NRTN, PLCL1, SORBS2, H2BC12, FRMD1, YBX2, CFI, TREML2, ADGRL4, POSTN
